# abnormal internal carotid artery topology

Organism: Mus musculus
Source: Mouse Genome Informatics, Mammalian Phenotype annotations of single-gene genotypes

abnormal position of the terminal branch of the left or right common carotid artery which supplies oxygenated blood to the brain and eyes

Genes whose perturbation gives this phenotype (2):
- Morc2a (microrchidia 2A): Morc2a<em1(IMPC)Wtsi>/Morc2a<em1(IMPC)Wtsi>
- Rpgrip1l (Rpgrip1-like): Rpgrip1l<tm1a(EUCOMM)Wtsi>/Rpgrip1l<tm1a(EUCOMM)Wtsi>

Identifier: MP:0013997
Parent terms: is a abnormal internal carotid artery morphology
